Regulator: Pcgf6 (polycomb group ring finger 6)
Species: Mus musculus
Database: RegNetwork

Targets (20):
- Rbbp4 (retinoblastoma binding protein 4, chromatin remodeling factor)
- Ezh1 (enhancer of zeste 1 polycomb repressive complex 2 subunit)
- Cbx7 (chromobox 7)
- Cbx2 (chromobox 2)
- Phc2 (polyhomeotic 2)
- Phc1 (polyhomeotic 1)
- Rnf2 (ring finger protein 2)
- L3mbtl2 (L3MBTL2 polycomb repressive complex 1 subunit)
- Bap1 (Brca1 associated protein 1)
- Ezh2 (enhancer of zeste 2 polycomb repressive complex 2 subunit)
- Tfcp2l1 (transcription factor CP2-like 1)
- Rbbp7 (retinoblastoma binding protein 7, chromatin remodeling factor)
- Ring1 (ring finger protein 1)
- Hdac2 (histone deacetylase 2)
- Bmi1 (Bmi1 proto-oncogene, polycomb ring finger)
- Cbx4 (chromobox 4)
- Suz12 (SUZ12 polycomb repressive complex 2 subunit)
- Pcgf1 (polycomb group ring finger 1)
- Rybp (RING1 and YY1 binding protein)
- Yy1 (YY1 transcription factor)
